# borjeson-forssman-lehmann syndrome

Organism: Homo sapiens
Source: Harmonizome dataset DISEASES Text-mining Gene-Disease Association Evidence Scores
Set type: disease
Association: gene-disease associations from automated text-mining of biomedical literature
Measurement: association by text-mining

An X-linked disease that is characterized by intellectual disability, truncal obesity, seizures, hypogonadism, developmental delay, distinctive facial features, tapered fingers and short toes and has_material_basis_in X-linked recessive inheritance of mutations in the PHF6 gene. (Human Disease Ontology, DOID_0050681)

Genes (10):
PHF6 SMARCE1 ARID1B ARID1A BANF1 KLF10 SMARCB1 SMARCA4 MECOM SMARCA2
